small vulva
Mus musculus, Mouse Genome Informatics, Mammalian Phenotype annotations of single-gene genotypes

decreased size of the external genitalia of the female

Identifier: MP:0003527
Synonyms: decreased vulva size; reduced vulva size; small external female genitalia
Parent terms: is a abnormal external female genitalia morphology
Child terms with annotated genes: vulva atrophy (1)

Genes whose perturbation gives this phenotype (1):
- Lhb (luteinizing hormone beta): Lhb<tm1Kmr>/Lhb<tm1Kmr> PMID:15569941

Further genes annotated to more specific terms (1):
Kl
